Organism: Homo sapiens
Source: miEAA, GO Annotations indirect mature

microRNAs (10):
hsa-miR-377-5p, hsa-miR-6500-3p, hsa-miR-3614-5p, hsa-miR-98-5p, hsa-miR-6765-5p, hsa-miR-1304-5p, hsa-miR-4768-3p, hsa-miR-124-3p, hsa-miR-6086, hsa-miR-4433a-3p

microRNA set: pyridine N-methyltransferase activity (GO:0030760)
